Organism: Homo sapiens
Source: ChEA3, GTEx co-expression library
Content: the 300 genes whose expression follows the factor's most closely across GTEx samples

Co-expressed genes (300):
CDX1, LGALS4, CDX2, PPP1R14D, PHGR1, CDH17, GPA33, LRRC19, COXFA4L3, HOXB9, VIL1, KRT20, CHST5, PRR15, ANKRD40CL, EPS8L3, KCNA6, ATOH1, URAD, ISX, GUCY2C, NHERF4, PYY, EPHA10, MISP,
SH2D7, DQX1, CLRN3, EPCAM, MUC2, RXFP4, ZG16, BAIAP2L2, TSPAN8, HEPACAM2, ENTPD8, PLS1, BCL2L15, HHLA2, BEST4, FABP1, IHH, LINC02313, LINC01224, CLDN3, ST6GALNAC1, TUBAL3, LINC02441, CDKN2B-AS1, ADTRP,
CA7, MYO7B, UGT1A10, MARVELD3, OTOP2, AOC1, CLCA1, SH2D6, UGT2B17, NOX1, SLC51B, PIGR, GPR35, ANKS4B, HTR3E, USH1C, KRT8, CAPN5, MOGAT3, TJP3, MUC13, UGT2A3, TSPAN1, LRRC75A, AGR3,
SACK1E, ETHE1, SMIM31, BCL2L14, RETNLB, SMIM22, B3GALT5, BTNL3, MYO1A, EFNA2, MTMR11, NXPE4, CLDN7, PLEKHJ1, SLC44A4, ACSL5, HSD11B2, SATB2-AS1, SATB2, NXPE1, SLC67A1-AS, TDP2, LRRC31, SLC26A2, GCNT3,
CDHR5, TMEM54, AMN, EPHB2, FOXH1, ST14, FXYD3, CASP6, SELENBP1, B4GALNT2, LINC00668, GAL3ST2, NXPE2, MGAT4B, PLA2G10, DGAT1, TRABD2A, TMEM253, GUCA2A, CALML4, TBX10, CES3, ERN2, CES2, SLC26A3,
LINC01843, DSG2-AS1, HNF4A, TMIGD1, MIER3, SLC39A4, TPSG1, HNF4G, CEACAM7, LINC02000, SLC37A1, CDC42EP5, BEST2, TMEM45B, MUC12, KLK15, SEMA4G, FSIP2, SLC67A1, TINAG, R3HDML, TRIM31, PHLPP2, LEFTY1, GNA11,
ATP10B, TRPM4, PTPRH, LINC02292, TMEM236, GLOD5, DSG2, PDXDC1, PRELID2, B3GNT6, ENTPD5, GSKIP, MS4A12, LINC01648, TRIM15, PIGZ, LINC00974, CGN, LINC02293, PRORY, TRPM5, MROH3P, CEACAM5, TNFRSF11A, CNNM4,
REP15, GUCA2B, SULT1B1, HOXB5, ZDHHC23, LGALS3, SLC9A2, LINC01637, RBMY2EP, MUC3A, LINC02023, LINC01842, TTLL6, SLC35A3, FABP2, CRACD, FUCA1, VILL, MOGAT2, HOXB6, CORO2A, CASP7, FHIP1B, CA1, MIR3131,
CHP2, ANXA13, KLC4, ACE, LLGL2, L1TD1, DGKQ, ZZEF1, C3orf85, ARHGEF16, OR8D1, AHCYL2, PLEKHG6, PDE9A, NANS, SPPL2B, MEP1A, CANT1, CEACAM1, OMP, DNM2, AKAP19, SPINK4, TRPM6, ABO,
BTNL8, CDHR2, DDC, ANO9, TST, BPNT1, GAK, LINC01687, TMEM171, CARD10, ATP8B1, LINC01555, PLCB3, PRR15L, TMC4, ATP2C2, SSUH2, HSD17B2, PPP1R16A, SLC35G1, FZD5, APOBEC1, LINC00543, TTC39A, SMPD3,
AXDND1, GPR15LG, B3GNT7, MUC4, ADAMDEC1, GSDMB, MYB, HKDC1, REG4, HMGCS2, ACE2, MVP, GMDS, NOL4L, LRRIQ4, HECTD3, ANPEP, CD2AP, LSR, C11orf86, GALNT12, HEPH, ANKDD1B, ADCK5, HAGLR,
PRR5L, LINC01752, IQCM, B3GNT3, FRYL, TERT, VDR, TMEM106C, SIAE, HDAC1, SF3B4, PPP1R13B-DT, JCHAIN, LINC01559, BRME1, GPR39, SQOR, IQGAP2, KRT12, KRT19, SCIN, MMEL1, CA2, LINC00114, SLC17A4

Transcription factor: PAX4 (paired box 4)
